Set: ATPase activity, coupled to transmembrane movement of substances (GO:0042626)
Species: Caenorhabditis elegans
Database: WormEnrichr library GO Molecular Function 2018
Set type: genes annotated to a Gene Ontology molecular function

Genes (41):
- abch-1 (ABC transporter domain-containing protein)
- abcx-1 (ABC transporter family G domain-containing protein)
- abt-1 (ABC transporter domain-containing protein)
- abt-2 (ABC transporter domain-containing protein)
- abt-4 (ABC transporter domain-containing protein)
- abt-5 (ABC transporter domain-containing protein)
- abt-6 (pseudo)
- ced-7 (ABC transporter ced-7;ABC transporter domain-containing protein)
- cft-1 (Cystic Fibrosis Transmembrane conductance regulator homolog)
- haf-1 (HAlF transporter (PGP related))
- haf-2 (ABC-type antigen peptide transporter)
- haf-3 (ABC transmembrane type-1 domain-containing protein)
- haf-4 (ABC-type antigen peptide transporter)
- haf-6 (ABC transporter ATP-binding protein;Mitochondrial potassium channel ATP-binding subunit)
- haf-7 (HAlF transporter (PGP related))
- haf-8 (HAlF transporter (PGP related))
- haf-9 (ABC-type antigen peptide transporter)
- mrp-1 (ABC-type glutathione-S-conjugate transporter)
- mrp-2 (ABC-type glutathione-S-conjugate transporter)
- mrp-3 (ABC transmembrane type-1 domain-containing protein)
- mrp-4 (Multidrug resistance-associated protein 1)
- mrp-5 (Multidrug resistance-associated protein 5)
- mrp-6 (Multidrug resistance-associated protein lethal(2)03659)
- mrp-7 (Multidrug resistance protein mrp-7)
- mrp-8 (Multidrug resistance-associated protein 1)
- pgp-10 (P-GlycoProtein related)
- pgp-11 (P-GlycoProtein related)
- pgp-12 (P-GlycoProtein related)
- pgp-13 (P-GlycoProtein related)
- pgp-14 (P-glycoprotein 14)
- pgp-3 (Multidrug resistance protein pgp-3)
- pgp-4 (P-GlycoProtein related)
- vha-9 (putative V-type proton ATPase subunit F)
- wht-1 (ABC transporter ATP-binding protein/permease wht-1)
- wht-2 (ABC transporter domain-containing protein)
- wht-3 (ABC transporter ATP-binding protein/permease wht-3;ABC transporter domain-containing protein)
- wht-4 (ABC transporter domain-containing protein)
- wht-5 (ABC transporter domain-containing protein)
- wht-6 (ABC transporter domain-containing protein)
- wht-7 (ABC transporter domain-containing protein)
- wht-8 (ABC transporter domain-containing protein)
